Pfn1
Mus musculus, miEAA, NPInter mature

microRNAs (3):
- mmu-miR-182-5p
- mmu-miR-96-5p
- mmu-miR-6240
